# SNAI2

Organism: Homo sapiens
Source: Harmonizome dataset JASPAR Predicted Human Transcription Factor Targets 2025
Set type: transcription factor
Association: target gene-transcription factor associations predicted using known transcription factor binding site motifs
Measurement: association by computational motif search

snail family zinc finger 2. This gene encodes a member of the Snail family of C2H2-type zinc finger transcription factors. The encoded protein acts as a transcriptional repressor that binds to E-box motifs and is also likely to repress E-cadherin transcription in breast carcinoma. This protein is involved in epithelial-mesenchymal transitions and has antiapoptotic activity. Mutations in this gene may be associated with sporatic cases of neural tube defects. [provided by RefSeq, Jul 2008] (NCBI Entrez Gene Database, 6591)

Genes (2500):
SLC39A13-AS1, CENPS-CORT, PRR20E, PSG8, VDR, H4C15, TFDP1, FZR1, PTBP1, MOCOS, SCGB1C2, PDE4C, ZNF835, KRTAP5-11, GUCA1ANB-GUCA1A, SDF4, ARTN, RGS14, CLUL1, NPIPA2, KRTAP5-2, LDLRAD1, H3C7, GRK1, SPDYE8,
SGPP2, IL9R, VPS72, GPS1, ANXA8L1, SLC4A1, TACR1, TBC1D3G, IL18BP, FARP1, CCM2, PROC, TRIM6-TRIM34, RHOD, LY6E, LRRC37A3, TMEM52, PCDHA6, CELA3A, MAB21L4, FZD9, GINS2, MBLAC1, KRTAP9-9, WFIKKN1,
JRK, SLC14A2, LY6L, PIM2, SPANXA2, TBC1D28, PSG11, FYB2, TBC1D3I, SLC41A2, AK1, TPSB2, LOC107987479, ASTL, RIPK2, GOLT1A, TMEM213, BTBD17, IGFN1, BRICD5, ERLN, ZNF565, PSG3, HNF1A, SFTPA2,
SLC22A12, SLC48A1, PLCXD1, PLCG2, APOL5, FXYD2, SCARB1, AIRE, CSP2, CELA3B, KLHL30, KCNH8, IL4, CT45A8, P2RY8, IL3RA, SMTNL2, GLYCTK, AGXT, PLK5, CLEC4C, LY6D, PPM1N, TTF2, OR5C1,
NDUFS3, DMPK, PADI6, LTB4R, CIDEB, HOOK2, MROH6, DCDC2C, OR4F17, SLC68A1, CERS3, BRF1, MFSD8, PAIP2, CDH15, KRTAP9-7, CYP4B1, ZNF324, OR2V1, CEP131, F7, POU2AF1, AKR1B10, SFTPB, EXD3,
NOXA1, STAM2, ANTXRL, EDF1, KRT85, KCNS2, LILRA6, MEAK7, AKAP17A, C1QTNF1, VSTM1, TIMM13, DUSP13B, LGALS9C, FGF22, ZNF761, CD55, GPD1, UBTD1, SLC7A4, ANKRD40CL, KRTAP9-2, TEKT2, CST5, FN3K,
DYRK1B, BTBD6, MESP2, RRAGC, CSF2RA, ITSN2, MTRES1, DUT-AS1, DMAP1, KCTD11, RNF103-CHMP3, LRATD2, GABRB3, TMEM182, SLC67A2, HMMR, YDJC, FAM236C, SLC1A6, CSTB, SULT2B1, INHBC, PNPLA7, KIF12, WBP4,
ELOF1, SF3B2, ITM2C, HSD17B4, RAB25, HERPUD1, TMEM86B, PACC1, TJP3, NPC2, ISCA2, PRAM1, IGFALS, CCDC141, PRSS58, NIT1, PFDN2, MZT2B, RGS9BP, MARCO, EDN3, IGFL1, SLC25A41, RBMY1D, PSG9,
KLHL6, TSPY10, EPHX3, MOB2, MAPRE3, GNPDA1, MYMK, SPNS1, NCAPG, TAC3, RBL1, TRIM58, MRPL37, RIMBP2, ZNF492, RASAL1, PLXNB3, THEM5, TMPRSS9, SP8, TVP23C-CDRT4, KLRF1, H2AC11, TSPAN32, UBE2T,
RAB5B, ANXA7, ADCK5, COX5A, CCN6, ZNF707, LPAR2, WNT5A, GCC2, TBCD, SLC24A4, SH3BP5, CARNS1, KCNJ11, MTA1, SEC14L4, FLT3LG, RXRA, PROP1, ERVV-2, STAP1, SEC14L2, GALT, MX1, SCNN1G,
SLFNL1, SYT12, KCNH1, ADTRP, RHOT2, SLC46A1, UROD, ZNF782, DOK7, TIMCC, UGT1A7, NAA25, KCNAB2, IHO1, STX17, MRAP2, NOL9, TRIB3, STAU1, BTBD16, GTF2IRD2B, ADIRF, SDHD, TIMM8B, CLCNKA,
USP38, EBNA1BP2, ITIH1, DNAJC18, POLG2, EPPK1, SLC7A8, ISM2, TARP, WFDC5, SAGE1, LGALS3BP, CYP11B1, CSNK1E, CRCP, PICK1, JUP, SPANXA1, MPZ, APOA5, CIMIP2B, LRRC14, TMEM238, SLC9A7, ECI1,
ERCC3, PTPMT1, CELF1, LCN10, PEX11A, WDR93, USP48, CCDC166, PADI1, CAVIN2, RAB43, DAND5, PTPRA, USP32, IL17C, TSTD1, H2BK1, GDE1, SLC35F2, OR14J1, EVPLL, EIF2AK2, CRB3, RNASE12, CLCF1,
CALHM3, PKNOX1, PPOX, ADGRG7, NANOS1, SCYGR7, TMEM204, PSMD2, ZNF180, DDX18, BEST4, WDR97, RPL28, ZNF709, NMU, WDR70, PXDNL, ATG101, PRND, PHGDH, ALPP, REXO5, AWAT2, TCAP, SCYGR1,
SLC38A10, MAFK, NUMB, DUXB, LDHAL6A, JPH3, TMEM210, STAT3, ABCC3, PMPCB, CCNJL, EPC2, PPP1R13B, RAPSN, OR4F6, RNF4, TMEM121B, LYRM9, DYNLT4, ZNF138, TPSD1, ARL6, USP36, GPR179, MFNG,
MRPL36, NYX, KLK9, HENMT1, LAMB3, STEAP3, OR6B3, RHPN2, PRAMEF26, SUV39H1, PRSS53, PRKAR1B, CHI3L1, SQOR, ZDHHC4, CYSRT1, ALLC, ADAM12, ZNF843, DENND2D, DPEP1, SLC5A11, DNAJC19, NUP93, SOAT1,
GBP1, CD163L1, SPANXN5, CDC42EP1, HS3ST1, CARHSP1, ST6GALNAC6, CBFA2T3, RFX2, RABGGTA, MOGAT2, FOXN1, TRAPPC5, CARD9, CHURC1-FNTB, FAM187B, NEIL2, KNSTRN, PTH2, TNS1, PCDHA4, PWWP2A, SPRR1B, TAF11, TNFRSF13B,
TMEM222, HID1, CD27, GNB1, RAB3IL1, NPIPA3, TP53I13, UCMA, TUBA8, SYNGR3, KRTAP11-1, MLIP, MBD5, KYAT1, MLXIPL, EMC3, DDI2, CTNND1, BTBD18, MSMO1, TBC1D3L, EXOSC4, SCGB1D1, MCHR1, CEACAM8,
APOL2, SPSB3, TYMS, CGREF1, OR2V2, DHX58, CTSD, SLC22A2, CAMSAP3, SLC1A7, STMN2, LIMK1, TEX44, LRRC18, RBMY1J, RBMY1B, ADAMTS13, DENND2A, TXNDC16, H2BC4, AGA-DT, GPR143, ARC, FAM13C, PLA2G12A,
PIRT, DESI2, PAIP1, TIMM10, DEDD2, GHRH, SLC25A12, TM7SF2, S100A2, SLC28A1, DPEP2NB, GTF3A, ARHGAP8, IL12A, MYBPC3, PGAM4, SOX10, MMACHC, UBA1, FCN2, PPAN-P2RY11, E4F1, GGN, RAB11FIP1, GLRB,
MYH14, NEK10, KLK14, CELA1, RORC, UBE3D, TRIM61, SIGLEC6, SLC28A3, IL3, PLEKHJ1, RNASE1, DHCR24, DEF8, NME4, KHDC1L, ZNF3, RNF113B, PHYHIP, KRTAP15-1, L1TD1, CEACAM7, OR5D16, GPN1, TMC8,
DNER, HRNR, AK8, CSTF1, CABLES2, CTAG1A, PRPH2, PRAMEF9, MORN3, HOXB7, KRTAP9-6, BEAN1, ARMCX5, MYH16, GABRD, CNOT6, KRTAP4-9, PLIN5, ZNF429, LGALS7B, ISX, AKAP14, FAM89B, ZNF132, IL2RB,
SYCP2, CSTPP1, SPMAP2, RASL10A, YIPF2, TIMM29, ACY3, WHR1, RAB26, PPP1R27, CIB4, ALAD, ZNF710, ARAP1, CDHR4, EXPH5, TRIM15, NPPC, INO80, BMAL1, MAPRE2, PLBD2, CREB3L4, PLEKHG4B, SLC4A3,
PSD4, MIPEP, SOCS1, SYCP3, H2AB2, TEK, USP18, SERINC4, ARHGEF5, RNF7, NGB, SLC52A3, GPR32, SLURP1, C1R, ATCAY, ZNF7, SH2D1B, CYP24A1, CRKL, KLC3, HMBS, MED21, GREP1, ZNF575,
GPX7, CCDC14, CHLSN, CCT7, PRADC1, FOLR2, MRPL55, TUBB, TRIM29, SLC12A8, MYL10, PRAMEF18, NLRP2B, MYEOV, SMIM21, CYP1A1, TPTE2, DNPEP, CTAG1B, SPATA17, SLC35G3, KRIT1, ANKIB1, FAHD2A, SCARA5,
PVALEF, NFX1, MYG1, KNCN, KLHL36, AP1M2, TTC24, NRIP3, KPNA7, ARLN, STOX1, GPHRA, OR10H1, ZNF572, UPK1A, KIF7, SUPT20HL2, TNR, IQCK, MAP7, SACK1H, AZIN1, UBFD1, EARS2, GPR15LG,
GLP2R, GSG1L2, SPEM3, SLC49A3, IFNL1, DNAJB13, TIPE2, TNFAIP8L2-SCNM1, STEAP4, DDI1, PLEKHG7, FAAP100, VSIG8, SPDYE18, RSPH9, TMEM238L, GPR142, MVP, ST20-MTHFS, STRBP, BRAT1, FAM47A, PGPEP1, PQBP1, NLRP5,
AKNA, FCER1A, SCNN1B, NPPB, RPLP2, PRDM4, CYP11B2, CFAP92, SDR42E1, SRP9, LRRN4, LPIN3, CABP5, SMIM31, GLT6D1, GNB1L, RTL10, ATP6V1C2, HPD, ZNF550, HIRIP3, SPDYE11, SPDYE17, SPDYE12, ZNF101,
MRPS24, TOR4A, LILRA2, FMR1NB, PTS, VPS25, SCYGR5, PLA2G2A, SLC29A2, NRAS, BCL2L10, JAKMIP1, RERE, OCEL1, KRTAP2-3, ZNF512B, ZNF772, ATAT1, GRM2, SMIM47, FANCG, S100A9, RGS8, SORD, VIL1,
LCK, PPFIA1, ZNF157, CLDN9, FUT3, KRT16, ILDR1, OR7G2, WWP2, CT45A7, KLHL26, PIWIL1, HCN2, LYPD1, TMEM63A, HAUS8, ZNF717, GIPR, NXPE3, APOBR, PKD2L1, NAA30, CLIC1, CCNDBP1, GGT1,
ABLIM1, DSG1, COL26A1, CATIP, RSL1D1, LRRC43, FLT4, SHARPIN, BBC3, MAT1A, EFNA3, HTR3C, CD36, ITGB5, NBEAL2, OR9A4, PDE6G, HOOK3, LAP3, SLC4A9, CYFIP2, NUBP2, PLET1, SUPT20H, TRPV3,
CAPN11, TAF11L10, PAFAH2, IGLL1, FBXL12, ABHD13, DCBLD1, PPBP, RTKN2, PPP1R1B, CIRBP, HBQ1, INO80E, EPX, GPR33, PTCRA, STXBP5, MIF4GD, LRRC26, LRRC8E, CIB3, NFKB2, PLPPR2, WNT10A, RBBP7,
PLA2G2F, ARPC1A, LCE1B, TMT1B, CLDN15, FATE1, CST7, NAMPT, INPP5F, KRT20, SLA2, RPF2, FYTTD1, SLCO4C1, COQ8B, ICA1L, SVIL, RECQL4, SLC36A2, SACK1E, IKBKG, STK4, SCAP, HLF, ASS1,
CEP20, OTOS, OR3A2, VBP1, CCDC154, KLK12, PHPT1, FCHSD1, WDR26, CCDC39, B3GALT5, GPAT3, ZNF85, PPP1R35, ZC3H12A, PAEP, KRT79, ACTA1, GRTP1, CISD1, MBIP, MED31, GZMB, PIAS4, ABRA,
STK24, ZNF165, PTPN4, PIGO, BOD1L2, OR13C8, PLA2G4D, HCRTR1, CTRC, LOXHD1, LHFPL5, KRT80, RGPD1, SRI, FABP1, SPDYE1, ST3GAL3, KCNK18, TYW5, EIF3G, PI16, SAP25, FFAR3, FREY1, TBC1D32,
DPP3, LOC100996750, RPL29, SHISA9, NMRK2, DNAJB11, VPREB1, PRKAA2, PLPP3, COL20A1, NAPEPLD, HMOX2, CUTC, ATG4D, HAGHL, PARP9, FAM151A, SEL1L3, CFAP47, SIRPA, ARHGEF25, ANO9, LRRC31, ARMCX5-GPRASP2, ABHD18,
ITGB4, KRTAP10-8, CDY1, CENPVL2, PNMA6F, MYOM2, MAMDC4, CYP4A11, PRAP1, CADPS2, SEPSECS, CST4, MAP1LC3C, BCL2L2-PABPN1, RLIG1, SRSF5, CIROP, PBX4, GFY, APOC2, FAM163B, STK25, TGFBRAP1, BPIFB2, RPGRIP1L,
ZNF169, SLC27A1, PRR5L, USP17L4, CCDC187, RETREG1, CREB3L1, NAT8, USP17L10, MLST8, UBE2U, SMOC2, PRSS55, BCAP29, IL15RA, HEXD, PRSS50, AMH, SLC12A1, TRPC7, IGFBP2, YBX2, CHEK2, GJA4, LOC102724428,
SH3GLB1, LRRFIP1, RENBP, DMGDH, SPINK2, MYL12B, ZGLP1, PPP1R1C, RASGEF1B, ZNF723, TBCB, IL11, DGLUCY, FXYD7, GPM6B, ZNF875, FBXW4, JAKMIP3, GART, DYM, TDRD9, ATP5MJ, TEKT5, TBC1D1, MRPL30,
MRGPRE, TMEM89, SFXN4, ACTR2, PTPRK, TMEM233, STAB1, TENT5B, FAM167A, SLPI, CNRIP1, MTNR1B, FAM124B, CD81, RAB18, TOGARAM1, MAP7D2, DHRS12, TTR, RBM44, SLC4A2, CLIP4, GGA2, LRFN3, ARSI,
RPP38, RD3, LCE3E, MTFP1, DCPS, CDK10, BPNT1, OR2A42, SUMO2, RCC2, OSMR, BRDT, COBL, BCAT2, VPS50, GAB3, RCAN2, APOBEC2, FAM3A, RPLP0, MYL6B, SNTG2, KLHL23, SEMA3B, SLC15A4,
SCAF1, SLC60A2, THAP8, WDR62, PKP3, LMNB2, POC1B-GALNT4, SMIM44, RAD9B, TMA7B, CBR3, MBL2, CCER2, FGF12, AIFM2, CDK11A, UGT2B7, SLC12A7, MINDY4, RNF141, LITAF, SLC25A22, NUDT10, ZNF846, HSFX4,
HDHD3, LINGO4, IYD, CCDC200, S100A7A, DEFB105B, STYXL2, NINJ2, KRTAP9-1, BCL2L12, USP14, CEP76, ARHGDIG, RACGAP1, ENPP5, KCNH3, CXCL8, IBA57, GALNTL5, NDUFA10, EPB41L3, TNFRSF17, LZTFL1, CENPVL3, RABIF,
CCZ1B, PDPN, HSP90B1, RBM15B, SHROOM2, ADM5, JAZF1, PAGE2B, LGALS16, KRT15, WDR41, ZNF70, PCMTD1, ASNS, GSG1L, NFRKB, PRSS12, SON, CEL, GTPBP6, RAMP2, RC3H1, OR1R1, RAB39A, KDM5D,
PSG5, TMED4, SH3GLB2, SPSB1, GRN, SLC24A1, CST3, KRTAP9-4, CYP3A7-CYP3A51P, SAC3D1, PEF1, FAM90A23, FAM90A7, FAM90A12, FAM90A11, FAM90A24, FAM90A22, LY96, FAM236A, STMN1, ATP2C2, ISOC2, KCNJ5, DBN1, SLC25A45,
PXMP2, NUDT16, EHD1, CASQ2, SIMC1, NANOS3, TSPAN7, STON1-GTF2A1L, KCNN4, OR6T1, NACAD, MATK, HEATR5B, GPATCH11, SPACA3, ALOX15B, ZSCAN10, LHFPL2, COIL, PLPP6, SPATA31E1, ANKS1A, ZNF695, TEX29, SPATA19,
MMAB, PLEKHD1, PSG7, GNAS, ARL11, PSMD11, HVCN1, ZKSCAN7, TTC39A, CEP295NL, MT4, WNT8B, KLK5, FANCD2OS, RNF151, SLC16A11, SNX29, NPIPB2, EDDM3B, VWA1, NRG2, HLA-DQB2, POF1B, BCL2L14, TSR3,
GNPTG, FFAR1, OR51S1, ANO7, ZNF630, TMEM74, CNNM3, PUS7L, SH2B3, OR2AP1, AMER3, CYP51A1, FAM25G, PCK2, COG2, TBC1D3, TBC1D3B, COX6A2, HSPB8, NT5M, FAM219A, EYS, DCAF10, SAPCD2, LCN12,
DENND3, AEBP2, SLITRK5, GREB1L, CEP89, FAAP24, URI1, SIGIRR, PRSS23, MFAP2, CETN1, AIFM3, ABCC10, GLT1D1, MDH1B, FASTKD2, ROM1, PKIA, M1AP, GGACT, SLC23A3, BMPR1A, ACAP3, CMTM2, CRTC3,
COL6A2, MCAT, GOLGA8B, RPL15, CTRB2, FAM9A, CATSPERQ, GLYAT, KCNH6, RACK1, MEA1, COLEC12, ZNF41, TEKTL1, CHD8, SGTB, PLAAT4, KIF3B, OR2A5, NIPSNAP3B, GARIN1B, THYN1, ACAD8, TNS3, SLC22A13,
OR10X1, FMR1, ECHDC2, DNAH1, CCR8, AMZ1, PPP1R10, GRIP2, DNMT3L, DIS3L2, MYO1F, TRRAP, HOXB8, SHISA3, CABP4, GYPE, TP53AIP1, FAM222A, ZNF28, SRMS, PUDP, ECT2L, SLC47A2, FMNL3, HERC3,
HOXA1, NUDCD3, FYCO1, MRC2, RNF14, AURKAIP1, MAP1LC3A, TMEM230, SDR9C7, TEX261, CDH4, HSPBP1, GM2A, SLC6A4, SHISA4, DPPA5, IQCC, SIGLEC7, CYTH3, SLC2A7, TLDC2, MZB1, MTERF4, ARHGAP9, FBXO25,
GRIFIN, UBL4B, OR8B2, PNKP, MAMSTR, LPIN1, SLC9B2, LTK, CALCB, DOCK11, FBN1, SPNS2, NOLC1, TMC1, HOXB1, METAP1D, PLK4, MIA3, OVCH1, COL25A1, TRMU, NUDT18, ZNF439, STOML1, PML,
PLAT, OAZ3, APOL4, G3BP2, TRAF5, SCARA3, NUDT19, INTS6, SURF4, PPEF1, COLQ, SLC37A3, RAB19, PPM1F, APOA2, HROB, RAPGEF1, ANXA11, CLPS, NCAPH, BCAS3, TSPAN15, DXO, RFFL, HOMER2,
MAPRE1, CPEB3, SULT1A1, PRSS37, GADL1, NPRL2, CYB561D2, KLHL31, PBXIP1, SSNA1, LYPD8, IL12B, LCE3C, STYK1, PSPN, SPMIP5, MIEF2, PPP2R3B, GTF3C2, DLK2, MRPL12, SHANK2, RTP2, ERICH5, RNF123,
SLAMF8, CRACR2B, ST3GAL4, RALB, PRELID2, ARHGAP33, CDKN2C, SLC25A21, TULP1, LYZL6, SPTLC1, ABCC1, IFITM2, ZBP1, CD164L2, THUMPD2, XPOT, ECSIT, OR4E1, PROM2, CIBAR2, STPG3, ZNF69, ZBTB6, GCAT,
CTSB, SOS1, ZBED1, DHRSX, AKR1A1, AP5S1, AEN, TRAPPC9, CTAG2, HAPLN2, ALS2CL, CRYBA1, PAK4, SCPPPQ1, PDE12, TIMP2, TMEM88, HYLS1, IPO8, KIF16B, KISS1, NQO1, MAP1S, IPMK, ANKRD65,
BCS1L, RABL3, EMP3, CDY2A, KRT6B, GNPTAB, COL9A2, NUDT17, MAP3K1, IFI27, DDTL, PIANP, RIN3, DDB1, CAPN8, EPB41, REXO2, METTL23, TAC4, TMEM123, LRFN1, WNT3A, CALCA, CLEC3B, MED23,
ENPP3, BOC, ZNF443, TMEM272, ALPK3, ZNF287, METTL5, ARF1, FAAH2, CTHRC1, ASAP3, AFF2, KIF5A, TXN2, MUSTN1, MTMR4, SPINK14, ZW10, COPS3, ASB2, SLC35F6, TNNT2, CENPA, ZNF256, CLIC4,
TNFRSF4, GSTT4, GID8, TAF11L7, DNAJA4, VN1R4, DUOX2, TMED7-TICAM2, GYPB, TPPP3, ODAD2, GALNT8, CETN2, NSDHL, RNPEPL1, VPS52, RPS18, SLC22A8, UFC1, KRT6C, SORT1, MAGI1, RHCG, PRAMEF19, DEFB123,
CTSC, TTC39B, AAAS, MUC20, SELENOK, C1QBP, MRPL42, SPARC, FITM1, CCT6A, PSPH, HYPK, EZHIP, EIF4E1B, SNCB, EHD2, WDSUB1, CRAT, ASB9, TEX22, TUBA3E, FAM3C, EEF1AKMT4-ECE2, TRPC5, PLA2G15,
NDUFA6, EMC10, KRT84, FBXL6, PRKACG, RPL35, PRB4, CSRP1, TAFAZZIN, MPV17L, ADGRG1, SLC39A5, MPP7, TNIP1, GNA15, TULP2, UBA7, HDHD2, MFF, LIMD1, WDR20, HSP90AA1, DACT1, SLC25A3, RALGPS1,
FASTKD4, CPXM2, NLRP6, ADAM28, DSCAML1, CALML6, LACRT, STAT5A, PCNA, MACC1, CAPN12, DCAF15, FCGR2C, TMIE, SIGLEC14, HEBP2, UBOX5, INSC, RIOX2, EMB, BDKRB2, ZNF81, TTC17, CCKAR, TARM1,
FREM2, TSKS, NPHP1, SS18L2, CNOT1, NLRC5, POLR2L, PARVB, FFAR2, OGFRL1, LGALS3, SPHK1, GTF2E1, TMEM100, CTNNBL1, TP53I3, PER2, CAPN6, SLC8B1, ZNF71, GK2, LOC107985101, PTPN7, NPIPB8, CACNA1G,
KCNG2, ARHGEF2, ANAPC1, BZW2, NSD2, CPNE6, CD37, NPM1, ACY1, CD4, CRTAC1, OTUD1, EPB41L1, ABTB1, MCRIP2, PRKCH, TEC, SELENOI, OR2C1, NUP42, MTUS1, TNXB, CMPK2, GNAT1, EFR3B,
JTB, RPL26L1, THOP1, SUPT20HL1, EI24, SPMAP1, ORMDL3, EIF3C, FABP6, SPPL3, NUDT14, GABARAP, SMOX, ZNF43, MCTP1, MTMR7, ARSG, FXYD4, BRK1, ZNF92, DDX19A, TBXT, HMGN2, ACTG2, CIDEC,
GGTLC1, IQCF5, PPARA, PCDHAC1, TPI1, SERPINA1, IGSF23, CDK5RAP1, NBAS, IGSF10, ABCF2, H2BC6, KRT4, ACADVL, IZUMO2, OLA1, RNF26, MEF2C, SLCO1A2, BOLL, PAIP2B, TMPRSS4, TLR9, XRCC5, SPATA12,
NAE1, TMEM39B, MILR1, DLAT, SAR1B, BSG, C1QL3, OGFR, CHMP4C, ZFAND1, BRINP2, MMP15, KDF1, OSGIN2, MRPL48, EIF4A2, PSAPL1, MED28, LCN9, RIPK1, IL27, IL7, SC5D, ABCC12, TTC1,
LYZL2, ADAMTS18, TMEM129, DACT2, STRC, ASB1, IL10RB, GRAPL, BRD7, RSPH6A, OCIAD2, CCDC197, CNIH2, ETS2, ATP8A1, SPANXD, DHCR7, FARS2, LYRM4, SH2B2, BNIP5, PLIN1, SEMA4D, PCDH1, TMEM178B,
PGLYRP4, PHGR1, RNF149, NBPF3, KCNJ12, GIMAP8, PIMREG, SHMT1, IRGC, TAB1, ZNF74, ADGRB1, PDE1B, PRR15, FBXW2, SPINT1, PRDM15, MRGPRD, APOH, PDE10A, UBL5, ZBTB47, WFDC10B, CPT1B, GUF1,
OGG1, TGM1, RAB40C, PRAG1, IL22RA2, LIG4, FAM180A, HRCT1, MMRN2, KRTAP12-2, VPS26C, TRAPPC2L, HIGD1C, MED30, CAPN1, ATG7, NKAPL, PARP6, GOLGA6L9, HS3ST3A1, SPATA31A1, SPATA31A7, SPATA31A5, SPATA31A6, MBNL1,
NMS, CDK20, SYNC, LRP8, TCF25, UNC5A, TOMM40, SLC22A25, SPTB, EGFL7, IAH1, ANGPTL8, ZNF750, MRPL40, KLHL18, GPAA1, GLI2, GARIN5A, ENTPD6, AP1S3, MARCHF6, ORAI2, IGFLR1, TM7SF3, ISYNA1,
MSANTD3-TMEFF1, OR7A10, SMIM40, ATP5PB, MFSD6L, ADGRL1, ACBD7, ZNF212, TGM7, CLASP1, ZNF638, AVEN, TMEM161B, DUSP3, ADGRF5, SMPDL3B, MRPS18A, DCT, DOP1B, CCR5AS, NHLRC3, GDAP1, NRN1, ATP2B3, DET1,
AQP4, ANAPC11, C2CD4C, GJB1, CHMP6, CDK4, SPIB, PTP4A3, EIF6, PHLPP2, TM9SF1, WDR3, GJB2, PDCD11, ATP5MK, PGLYRP1, SLC1A5, MECP2, METTL17, DDX27, MED25, LRBA, PKHD1L1, BTAF1, ALPG,
H4C7, SMC5, CCNI2, ZC3H12B, ZC4H2, PIWIL3, ATP8B1, KLHL33, CFB, SERPINE1, PRR20G, PPP1R9B, QPRT, PRR36, FBXL20, PNKD, GUCY2F, SLC30A2, TRIM23, MRPS2, SLC6A20, SPAG1, ERCC5, SEL1L2, PHEX,
APOBEC3F, NOX3, PPIL6, GJA3, MYL5, TARS3, FBXO15, CPA4, CLDN25, ATP5ME, SLC75A1, FREM3, NUP210L, KCNJ6, CCDC148, PKP4, GOLGA7, PRKCG, MSH6, GRID2, WASL-DT, ZNF136, REDIC1, ITIH2, RMND5B,
MOAP1, LYSET, RAB11A, TMED2, CFLAR, RPS9, NOPCHAP1, ERMP1, ZNF184, DNPH1, CEACAM4, NLRP2, SNX25, ZNF77, KRTAP5-3, TMEM248, CYP2C8, RANGRF, ASIC3, TEDDM1, GADD45GIP1, WTAP, ENTREP1, ARMS2, TAF11L9,
DCUN1D1, SHOC1, SOHLH1, KLHL7, TMEM82, DIRAS2, BPI, NUTM2D, KRTAP9-3, DDIT4L, PDGFRL, KRT77, TUT1, ZNF460, KNDC1, NAXD, CFAP298, CFAP298-TCP10L, CLEC18C, TAS1R3, CT45A10, CMC2, OR5AU1, GARIN2, ATP1A4,
FBXO32, NXPE1, HAUS5, TFAP2A, CYP4F3, CC2D1A, TRNT1, RABL2A, FAM178B, TOGARAM2, METAP2, B3GNT5, TSPAN19, LRRIQ1, RPF1, EID2B, PMPCA, ENTR1, SMIM38, LRG1, PDPK1, MIEN1, DIRAS3, SIRPB1, AQP12A,
TPD52L1, NPFFR1, ITGB1BP1, CPSF3, PTPN6, FCRL5, ITFG2, SAXO4, SIGMAR1, ATP6V1B2, LCN1, NUDT22, MMP28, TMEM235, HIRA, SLC2A10, IFITM5, FAM9C, TRIP10, RABGEF1, GHRHR, POM121C, LONRF2, ENPP2, FXN,
TSFM, LYSMD2, SPATA21, TMOD2, RANBP1, CALY, CCNB3, USP17L30, USP17L21, USP17L28, USP17L22, USP17L23, USP17L20, USP17L1, USP17L5, USP17L29, USP17L26, USP17L27, USP17L24, USP17L25, USP17L19, USP17L17, USP17L15, USP17L12, USP17L11,
USP17L18, CALCOCO1, SSX5, CLVS1, KLC4, TRIM28, SPMIP11, CLCA4, OTUD7A, FNDC9, PARP15, TLR1, TLR6, ADGRE2, IQCF1, AGAP5, CNGA4, FHIP1B, ZNF775, CCL17, SEBOX, PMVK, ASB4, PSMC6, PRKCSH,
SLC38A1, GMCL1, UQCC3, GCH1, MPST, PDF, GPX5, TTC31, C2CD4D, ARL10, PTPRE, XRRA1, SPCS2, NPTX1, SPDYE2B, SPDYE2, MMS19, SNX15, GSAP, HEYL, HMGCLL1, APOBEC3C, JMY, STON2, SLC4A4,
JADE3, WIZ, JOSD1, MLDHR, KIF17, CD46, PDYN, TECPR2, CINP, ZNF80, PCDHB4, ATP6AP1, SSTR4, SLC26A1, SLC6A16, CSDC2, KANK1, LRRCC1, CLN6, MYBBP1A, IQCB1, SUSD2, DDX28, RPS6KA5, KCNMB3,
PRLR, TBC1D26, LTA4H, FBN3, AGAP9, TINF2, CREBBP, TNFRSF10A, PRRT3, PGGHG, B4GALNT3, GINS1, SPPL2C, FUT1, FGF21, TFF1, MAGEC2, EPHA6, CENPX, NPDC1, ESM1, MTIF3, MCHR2, ACO2, KRT78,
FIRRM, PLCH1, OLFM1, E2F1, NTSR1, RBM47, LRRC72, FAM131C, NPIPA6, GNB3, ENTPD8, CYP26A1, KLHDC7B, GFRA4, GTF2H4, DOCK2, AP3M1, ZNF223, ACTN2, HIVEP2, INHBA, SRRM5, LRP3, LOXL1, MUC6,
DUS4L, CUZD1, GAPDHS, SCUBE3, SULF2, MPP3, HSPA1B, SPDEF, MEIOB, CD33, EMID1, MSLN, AQP12B, CFAP46, SPAG11B, ATP11B, HS3ST3B1, HPS3, PLA2G10, NSMCE1, MOSMO, BAIAP2L1, LUC7L2, PRSS57, BPIFA2,
NPY1R, PTEN, UBE2L3, CEACAM6, TNFSF10, NOXO1, MAN2B2, SLC15A2, NAPRT, RASEF, ETV1, GNAL, FBXL22, KDSR-DT, CXCL17, P2RY13, MAIP1, CNTN4, EDN2, OTUD5, SCUBE2, CGB8, CGB1, CGB3, GSTT2B,
DHDDS, GLOD4, MRM3, TNFAIP3, FARP2, SLC33A2, AARSD1, PADI3, AGAP2, ARSF, E2F2, MCCC1, ZNF606, SPTBN5, CLPTM1L, NLRP1, CHAMP1, SIGLEC11, GJB6, FBLN2, PIK3CB, CCNC, PALD1, SLC25A17, ALOXE3,
RABEPK, TELO2, GRHL2, DMRTC1, USP45, CTNNB1, SNAP91, SSX4B, CD5, SH3GL2, INPP5E, HES3, ZNF292, CCDC142, BHMT, PABPN1L, SPO11, PDCD2, TRPV6, ERGIC2, POC1B, FOXA2, KCP, VSX2, CTSH,
BLK, QTMAN, GALR3, A1BG, FLII, FIGLA, FBLIM1, SYVN1, POLN, HAUS3, HRAS, CHID1, AAMP, NOSIP, EGR4, ARHGAP11B, ARHGAP11A-SCG5, NPIPA8, MYBPC2, NCAN, GPX2, HSH2D, TRIM2, WFDC13, RTEL1,
OR1L8, HAUS1, STMN3, ATP5F1A, ERN2, OIT3, INS-IGF2, INS, NCCRP1, SULT2A1, CCNK, SETD3, ATIC, BANP, TESC, RNF25, BFAR, PARN, DCDC2B, GSDMD, ACD, RNF207, COQ10A, GPR119, GPR6,
ANKRD18A, DGAT2, SNX9, KIAA0319, STMND1, TMEM170B, PRTN3, DHH, FAM90A26, COX7A1, RAB4A, LRIG3, CDH9, INTS14, ADA2, CD247, MRLN, RBM6, GAPDH, KRABD5, RPAIN, SFT2D3, OBP2A, SKA1, WDR1,
MYBPH, ASB18, MANEAL, KLHL1, RGL3, STXBP2, VPS13C, AMT, SPATA31F3, AFAP1L2, CACUL1, ALDH3B1, MAPK8, ATP8B3, LVRN, PYCR1, ACP2, IL16, SIGLEC9, DEFB104B, TMEM135, HLA-DOA, FETUB, SUDS3, CREB3L3,
TLR2, SPAM1, SOWAHB, CRYBG2, GTPBP4, OSBPL2, NOP9, SALL3, GRIA2, MED24, ARL15, ALG2, SEC61B, SLC25A10, CTDSP1, ACSBG2, B3GNT4, GDNF, L3MBTL2, SLC35E3, KLHL9, TBC1D24, TRMT112, PRDX5, TMEM237,
SULT1C4, UPRT, HFE, HLA-DQA2, ZFP3, ZNF438, SDE2, GPANK1, RNF212, GPC3, FSCN3, PKD1L2, ACTA2, DCAF17, LIPM, PRR7, FXR1, RPS19BP1, WDR88, MPP2, GFOD2, ACVR1C, DNAH10, TRIM74, ZNF446,
SYT15B, MUC1, REPIN1, NCAPD2, TAGLN3, OPRK1, MOGAT3, SUSD3, FOXI3, DCD, UNC5CL, ZNF107, RBL2, ZNF804B, SSH3, BRMS1L, ST3GAL5, OVOL1, CEACAM1, SLC9C1, RNASE3, PDE8B, PPP1CB, ERBB2, CCT3,
ITGBL1, NEB, NPIPB7, PLEKHA2, EPB42, OR1A2, PARD3B, FNDC11, GPR35, HPR, GAS2L1, KHDRBS2, XKR4, RNF112, TAF3, ARNT2, SLC27A2, PLXNB1, NPM3, SAXO3, KRTAP3-2, NODAL, IPPK, IRAG2, TACC2,
PDZK1IP1, SMPD2, GOLGA6L10, RASGEF1A, MSRB1, INSIG1, SCRIB, NDUFS6, SHC2, GPR37, UCHL5, SERPINF1, FGD5, TBXA2R, TAS2R1, GUCA2A, TMX1, LSMEM2, PRMT9, CYP1A2, MORN1, CD320, B3GNT6, CFAP70, UQCC2,
PLPPR1, PARP12, MRPL3, NVL, GKN1, KLHL22, GPHA2, COG5, DUS4L-BCAP29, YKT6, PRELID3A, SH2D4A, ZNF91, GRM8, CHDH, SP6, PNMA8B, GPER1, DBX2, CLOCK, GOLGA7B, CFAP107, CLEC4D, SYSRN, RAB5IF

Link: https://ncbi.nlm.nih.gov/gene/6591
